Gene list: EphrinR -> Actin Signaling
Species: Homo sapiens
Database: Enrichr library Elsevier Pathway Collection
Set type: genes taking part in a curated pathway
Resource: http://www.transgene.ru/disease-pathways/

Genes (14):
ROCK2, EFNB3, ROCK1, EFNA2, LIMK2, EFNA4, NGEF, EFNA5, EPHA4, EFNA1, RHOA, EFNA3, LIMK1, EFNB2
